# PMC7185194 F2

Organism: Homo sapiens
Source: Enrichr library PFOCR Pathways 2023
Set type: genes read from a pathway figure of a published paper
Resource: https://pfocr.wikipathways.org/

Genes (10):
JUN, IL2, EP300, EGR1, STAT3, CREBBP, JUNB, NDRG1, FOXO3, EOMES

Study: PMC7185194
